Human betaherpesvirus 5 tegument serine/threonine protein kinase (gene: UL97)
Homo sapiens, Enrichr library Virus-Host PPI P-HIPSTer 2020

Set type: human proteins that interact, or are predicted to interact, with a virus or viral protein
Resource: http://phipster.org/

Genes (508):
AAK1, ABL1, ABL2, ACVR1C, ACVR2B, ADCK1, ADCK5, ADGRG2, ADRB2, AKT1, AKT3, ALK, ANKK1, ANKS1B, APP, ARAF, ARHGAP23, ARHGAP32, ARHGEF11, ASAP1, ATM, ATP1B1, AURKA, AURKC, B2M,
BAG3, BARD1, BCCIP, BCR, BLK, BMPR1A, BMPR1B, BMPR2, BMX, BRAF, BRCA1, BRSK2, BTK, BUB1, BUB1B, CAB39, CAB39L, CABLES1, CABLES2, CAMK1D, CAMK2A, CAMK2B, CAMK2D, CAMK2G, CAMK4,
CAMKK1, CAMKK2, CAMKV, CAPN1, CASK, CBX1, CBX3, CBX5, CCNA1, CCNA2, CCNB1, CCNB2, CCNC, CCND1, CCND2, CCND3, CCNE1, CCNE2, CCNF, CCNG1, CCNG2, CCNI, CCNI2, CCNL2, CCNP,
CCNQ, CCNT1, CCNYL2, CCNYL3, CD8A, CDC42BPG, CDK1, CDK10, CDK11B, CDK13, CDK14, CDK18, CDK2, CDK20, CDK4, CDK5, CDK5R1, CDK5R2, CDK7, CDK9, CDKL2, CDKL4, CDKN2A, CELSR1, CHEK1,
CHUK, CIT, CLK2, CLK3, CNTD1, COBL, COPB1, COQ8A, COQ8B, CPNE7, CSK, CSNK1A1, CSNK1A1L, CSNK1D, CSNK1E, CSNK1G1, CSNK1G2, CSNK1G3, CSNK2A1, CSNK2A2, CSNK2A3, CSNK2B, CTDP1, CTNNB1, CTR9,
CUL1, CUL4A, DAAM1, DAPK1, DAPK2, DAPK3, DCLK1, DCLK2, DCLK3, DDR2, DDX3X, DEFA6, DENND5A, DIAPH1, DIPK1A, DIPK1B, DIPK1C, DIPK2A, DIPK2B, DOCK5, DYRK1A, DYRK1B, DYRK2, DYRK3, EGFR,
EIF2AK2, EIF4A3, ELAVL1, EML5, EML6, ENAH, EP300, EPHA10, EPHA3, EPHA5, EPHA6, EPHB1, EPHB2, ERBB2, ERBB3, ERBB4, ERN2, ESR1, EVL, EZR, FASLG, FES, FGFR1, FGFR2, FGFR3,
FGFR4, FLT1, FN1, FRK, FYN, GAB2, GLI1, GLIS3, GRAPL, GRB2, GRK1, GRK2, GRK4, GRK5, GRK6, GRK7, GSK3A, GSK3B, GTF2B, HCK, HDAC1, HIPK1, HIPK2, HIPK3, HIPK4,
HNRNPA2B1, HOXB1, HOXB2, HSF5, HSP90AB1, HSPA4, HSPA5, HTATSF1, IGF1R, IKBKB, IKBKE, ILK, INSR, IRAK1, IRAK4, IRS1, IRS2, IRS4, ITGA4, ITK, ITPR3, JAK1, JAK2, JAK3, KALRN,
KDR, KIT, KSR2, LATS1, LCK, LILRB1, LIMK1, LIMK2, LMTK1, LMTK3, LRRK2, LTK, LYN, MACF1, MAK, MAP2K1, MAP2K2, MAP2K3, MAP2K5, MAP2K6, MAP2K7, MAP3K1, MAP3K10, MAP3K11, MAP3K13,
MAP3K14, MAP3K19, MAP3K2, MAP3K3, MAP3K4, MAP3K5, MAP3K7, MAP3K8, MAP4K1, MAP4K3, MAP4K4, MAPK1, MAPK12, MAPK14, MAPK15, MAPK3, MAPK4, MAPK6, MAPK7, MAPK8, MAPK8IP1, MAPK8IP3, MAPKAPK2, MAPKAPK5, MARK1,
MARK2, MARK3, MARK4, MAST2, MAST4, MASTL, MATK, MEF2A, MEF2C, MINK1, MKNK2, MMS19, MSN, MUSK, MYC, MYLK, MYLK2, MYLK3, MYLK4, NCF4, NDUFA9, NEK10, NEK3, NEK4, NEK5,
NEK6, NEK7, NEK8, NEK9, NFATC4, NFKB1, NIM1K, NLK, NOTCH1, NPR1, NRBP1, NRBP2, NTRK1, NUAK1, OMG, OXSR1, PAICS, PAK1, PAK2, PAK4, PASK, PCK1, PCLO, PDE4D, PDGFRB,
PDIK1L, PDPK1, PDPK2P, PFAS, PFKFB1, PHKG1, PHKG2, PHLPP1, PIK3R1, PIM1, PIM3, PKDCC, PKM, PKMYT1, PKN1, PKN3, PLEKHA7, PLK1, PLK2, PLK4, PLS3, PNCK, PRKAA1, PRKAA2, PRKAB1,
PRKAB2, PRKACA, PRKACB, PRKAR1B, PRKAR2A, PRKAR2B, PRKCA, PRKCB, PRKCD, PRKCE, PRKCG, PRKCH, PRKCQ, PRKCZ, PRKD1, PRKD2, PRKD3, PRKG2, PRKX, PRKY, PRSS3, PSKH1, PSKH2, PSMD4, PTK2,
PTK2B, PTK6, PTPN7, PTPRR, PXK, RAB24, RAD23B, RAF1, RB1, RBL1, RBL2, RET, RIOK3, RIPK1, RIPK2, RIPK3, RIPK4, ROCK1, ROCK2, ROR1, RPL27A, RPS6KA1, RPS6KA2, RPS6KA3, RPS6KA4,
RPS6KB1, RPS6KB2, RPS6KC1, RPS6KL1, RSKR, RUNX1T1, RYK, SBK1, SBK2, SBK3, SCYL1, SCYL2, SCYL3, SFN, SGK1, SGK2, SGK3, SH3D19, SH3RF2, SH3RF3, SH3YL1, SHANK3, SHF, SIK1, SIK3,
SIRT1, SLK, SNCA, SNRK, SQSTM1, SRC, SRMS, SRPK1, SRPK2, SRSF1, SSH2, STAC, STAC3, STAT1, STAT3, STK11, STK16, STK17B, STK24, STK25, STK26, STK3, STK31, STK32A, STK32B,
STK32C, STK33, STK4, STK40, STKLD1, STRADA, SUMO1, SUMO2, SYK, TAOK1, TAP2, TBCK, TBR1, TEC, TEK, TESK2, TEX14, TGFBR1, TGFBR2, TIE1, TNIK, TNK1, TNK2, TP53, TP53RK,
TRIB2, TRIB3, TRIM28, TSSK1B, TSSK2, TSSK3, TSSK6, TTBK1, TTBK2, TTN, TYK2, UBC, UBD, UHMK1, ULK1, ULK2, ULK4, USP39, VARS1, VCP, VRK3, WASF1, WEE2, WNK3, YES1,
YLPM1, YWHAB, YWHAE, YWHAG, YWHAH, YWHAQ, YWHAZ, ZAP70
